Organism: Candidozyma auris
Source: Gene Ontology annotations
Aspect: biological process
Evidence codes: IEA electronic annotation

Genes annotated directly (1):
- CJI97_005470: acts upstream of or within, IEA

GO term: positive regulation of translational termination
Any process that activates or increases the frequency, rate or extent of translational termination.
Identifier: GO:0045905
Synonyms: up regulation of translational termination; up-regulation of translational termination; upregulation of translational termination
Parent terms: is a regulation of translational termination; is a positive regulation of protein-containing complex disassembly; is a positive regulation of translation
Regulates: positively regulates translational termination
